GO term: mitotic actomyosin contractile ring contraction
Species: Schizosaccharomyces pombe
Database: Gene Ontology annotations
Description: Any actomyosin contractile ring contraction that is involved in mitotic cell cycle.
Identifier: GO:1902404
Synonyms: contractile ring contraction involved in cell cycle cytokinesis involved in mitotic cell cycle; cytokinesis, actomyosin ring contraction involved in mitotic cell cycle; mitotic actomyosin contractile ring constriction
Parent terms: is a actomyosin contractile ring contraction; is a mitotic cytokinetic process
Aspect: biological process
Evidence codes: EXP inferred from experiment; IBA biological aspect of ancestor; IEA electronic annotation; IMP mutant phenotype

Genes annotated directly (10):
- acp1 (F-actin-capping protein alpha subunit): involved in, IMP PMID:15743909
- acp2 (F-actin-capping protein beta subunit acp2): involved in, IMP PMID:15743909
- cdc8 (tropomyosin): involved in, IMP PMID:20110347
- cyk3 (cytokinesis protein Cyk3): involved in, IMP PMID:22573890
- fic1 (contractile ring-membrane anchor Fic1): involved in, EXP PMID:23093943
- imp2 (F-BAR domain protein Imp2): involved in, IMP PMID:9786952
- myo2 (myosin II heavy chain myo2): involved in, IMP PMID:20110347; IMP PMID:34613787; IBA; IEA
- myp2 (Myo3-like myosin II heavy chain myp2): involved in, IMP PMID:26092938; IMP PMID:30928696; IMP PMID:34613787; IBA; 1 more
- rlc1 (myosin II regulatory light chain Rlc1): involved in, IMP PMID:19029336; IMP PMID:19570908
- rng2 (IQ motif containing GTPase activating protein): involved in, EXP PMID:33131769
